Organism: Homo sapiens
Source: ENCORI (starBase), predicted sites supported by Argonaute CLIP-seq

Targets (1758):
ABCA2, ABCF2, ABHD10, ABHD14B, ABHD2, ABL1, ABL2, ABLIM1, ABLIM3, AC009879.3, AC011511.4, AC068547.1, AC087721.2, AC091167.2, AC244197.3, ACADSB, ACO1, ACTR2, ACVRL1, ADAM19, ADAMTS1, ADAMTS9, ADCY1, ADCY9, ADD2,
ADGRG1, ADM, ADNP2, ADRB2, AFAP1, AFF1, AFF4, AFTPH, AGFG1, AGO1, AGPAT5, AGPS, AGRN, AGTRAP, AHNAK, AIF1L, AK4, AKAP10, AKAP13, AKT1S1, AL135905.2, AL355312.5, ALDH1A2, ALDH3B2, ALDH9A1,
ALDOC, ALKBH5, ALPK3, AMER1, AMOT, AMPD2, ANKRD11, ANKRD13C, ANKRD17, ANKRD52, ANP32B, ANTXR2, ANXA5, ANXA7, AP000944.5, AP001267.5, AP1G1, AP1S1, AP2M1, AP3B1, AP3D1, AP3M1, AP3S1, APC, APCDD1,
APEX1, APEX2, APH1A, APLP2, APPL1, AQP4, AQR, ARCN1, ARF3, ARF6, ARFGAP1, ARFIP1, ARGLU1, ARHGAP1, ARHGAP17, ARHGAP29, ARHGAP32, ARHGAP33, ARHGAP35, ARHGEF10, ARHGEF12, ARHGEF2, ARHGEF3, ARHGEF39, ARHGEF7,
ARID1A, ARID3A, ARK2C, ARK2N, ARL1, ARL2, ARL5A, ARL8B, ARMC6, ARMC8, ARNT2, ARPP19, ARPP21, ARRDC3, ARRDC4, ASAH1, ASAP1, ASB6, ASCC2, ASH1L, ASPHD2, ASPNAT, ATAD2, ATF3, ATF7,
ATMIN, ATOX1, ATP11A, ATP11B, ATP1B2, ATP2B4, ATP6AP1, ATP6V1A, ATP6V1C1, ATP6V1E1, ATP6V1G1, ATP7B, ATXN1, ATXN2L, ATXN7L1, ATXN7L3, AXL, B3GNT5, B4GALT1, B4GALT5, B4GALT7, BACH1, BAG1, BAP1, BAZ1B,
BAZ2A, BBC3, BBS10, BCAR1, BCAS3, BCAT1, BCL11A, BCL2L2, BCL7A, BCL9, BCL9L, BCLAF1, BDKRB2, BEND3, BFAR, BGN, BHLHE40, BICRA, BICRAL, BIRC5, BLCAP, BLOC1S3, BLOC1S5-TXNDC5, BLTP2, BMAL2,
BMP2K, BMPR2, BNC2, BNIP3L, BOD1L1, BPNT2, BRD4, BRD8, BROX, BRPF3, BRWD3, BSCL2, BSG, BSN, BTBD1, BTBD3, BTBD9, BTG2, C11orf58, C14orf119, C19orf25, C1orf198, C2CD2, C2CD3, C2orf69,
C5orf24, C6orf89, CA12, CAAP1, CABLES1, CACNA1E, CACUL1, CALD1, CALM1, CALM3, CALR, CAMK2D, CAMK4, CAMKK2, CAMKV, CAND1, CAND2, CANT1, CANX, CAP1, CAPN1, CAPN15, CAPRIN1, CAPZA1, CARD8,
CASP2, CASP3, CAVIN1, CBL, CBLN2, CBX2, CBX5, CBX6, CCDC25, CCDC6, CCDC86, CCL22, CCND2, CCNK, CCNT2, CCNY, CCSAP, CCSER2, CD109, CD164, CD276, CD2AP, CD4, CD55, CD59,
CD81, CDC14A, CDC25B, CDC42BPA, CDC42EP2, CDC42SE1, CDC50A, CDCA7L, CDCP1, CDIN1, CDIP1, CDK17, CDK2AP2, CDK4, CDK6, CDKN1A, CDR2L, CDS2, CDYL, CELF1, CELF2, CELSR2, CEMIP, CEMIP2, CENPN,
CENPO, CEP170B, CEP350, CERS5, CERS6, CFL1, CGN, CHD1, CHD2, CHD4, CHD9, CHERP, CHML, CHMP3, CHP1, CHST1, CHST14, CINP, CIPC, CIRBP, CLASP1, CLDN5, CLEC14A, CLIC4, CLINT1,
CLIP1, CLIP4, CLK2, CLPB, CLSPN, CLTA, CMIP, CMTM3, CMTM4, CMTM6, CMTR1, CNIH4, CNN2, CNNM3, CNOT12, CNOT2, CNOT6L, CNTNAP2, COL15A1, COL1A1, COL25A1, COL5A2, COL6A1, COP1, COPA,
COPS7B, COPZ1, COQ10B, CORO1C, CORO2B, COX11, COX6B1, CPA4, CPD, CPEB2, CPEB4, CPNE3, CPS1, CPSF6, CPT1A, CRABP2, CRACR2A, CREB3L1, CREB3L2, CREB5, CREBZF, CRKL, CRY2, CRYBG1, CSF1,
CSNK1G1, CSNK1G2, CSNK2A1, CSRNP2, CST3, CSTB, CSTF1, CTBP1, CTDSPL2, CTNS, CTSB, CTTNBP2NL, CXCL12, CXCL5, CXXC5, CYB561D1, CYB561D2, CYB5R3, CYC1, CYLD, CYTH3, DAAM1, DAG1, DAZAP2, DBN1,
DBNDD1, DCAF10, DCAF7, DCAF8, DCK, DCLRE1B, DCP2, DCTN1, DCTN5, DCUN1D3, DDAH1, DDB1, DDHD2, DDI2, DDX11, DEF8, DEK, DELE1, DENND4B, DENND5B, DGCR8, DHCR24, DHTKD1, DICER1, DIP2B,
DIXDC1, DKK3, DLAT, DLG1, DLGAP4, DLGAP5, DLL4, DLST, DLX1, DNAJA1, DNAJB6, DNAJC27, DNAJC5, DNAJC9, DNM2, DNPH1, DOCK1, DOCK5, DOK3, DOK6, DPY19L1, DPY19L3, DPYSL2, DR1, DSTYK,
DUSP10, DUSP5, DVL3, DYNLRB1, DYSF, E2F3, E2F4, E2F5, E2F7, EBAG9, EBF3, ECT2, EDEM1, EDEM3, EEF1AKMT2, EEF1AKMT3, EFHD2, EFNB3, EGLN2, EGLN3, EHD1, EHD2, EHMT1, EIF1, EIF2AK1,
EIF3D, EIF4B, EIF4E2, EIF4EBP1, EIF4EBP2, EIF4G1, EIF4G2, EIF4H, ELAVL1, ELF4, ELK3, ELK4, ELMOD2, ELOVL2, EMC4, ENAH, ENSA, ENTPD1, ENTPD5, ENTPD7, EOGT, EPAS1, EPB41, EPB41L1, EPDR1,
EPG5, EPHA7, ERBB4, ERG28, ERH, ERLIN1, ERMP1, ERRFI1, ESYT1, ETS1, ETS2, EVI5L, EXOC5, EYA3, EZR, FAAP100, FAM120C, FAM135A, FAM13B, FAM171A1, FAM193A, FAM217B, FAM219A, FAM220A, FAM222A,
FAM222B, FAM3C, FAM53B, FAR1, FBLIM1, FBLN5, FBN1, FBN2, FBXL19, FBXL3, FBXO46, FBXW11, FBXW7, FCGRT, FEN1, FGD6, FHL1, FIGNL2, FIS1, FKBP14, FKBP8, FKTN, FLRT2, FLT1, FMNL2,
FMNL3, FNBP1, FNDC3A, FNDC3B, FNDC4, FNIP1, FOSL2, FOXF1, FOXJ2, FOXK1, FOXN3, FOXP1, FOXRED2, FRMD6, FRS2, FSCN1, FSTL1, FTH1, FXR1, FXR2, FYCO1, FZD4, FZD5, FZD6, FZR1,
G3BP1, GABARAPL2, GABPA, GABPB1, GABRB2, GABRB3, GALC, GALNT2, GALNT6, GALNT7, GAN, GARRE1, GAS1, GAS7, GATA2, GATAD2B, GBA2, GCLM, GCNT2, GFAP, GFPT1, GGA2, GID4, GID8, GIGYF1,
GIMAP6, GINS1, GINS3, GIPC1, GJC1, GLCE, GLIS2, GLRB, GLRX, GLUL, GLYR1, GNA11, GNA12, GNB1, GNG12, GNPDA1, GNPNAT1, GOLGA1, GOLGA3, GOLM1, GORASP2, GOSR2, GPC1, GPD2, GPR107,
GPR173, GPR27, GPRC5A, GPRC5B, GRB10, GRHL2, GRIA3, GRK3, GRPEL2, GRWD1, GSE1, GSTO1, GTPBP2, GXYLT1, GYS1, H3-3B, HAND2, HAS3, HBE1, HCCS, HCLS1, HDDC3, HDGF, HDHD5, HEBP1,
HERC3, HGSNAT, HHIP, HIF3A, HIPK1, HIPK2, HK2, HLTF, HM13, HMG20A, HMGA1, HMGB3, HMGCS1, HMGXB4, HNRNPA2B1, HNRNPC, HNRNPU, HNRNPUL1, HNRNPUL2-BSCL2, HOXA1, HOXA10, HOXA3, HOXB2, HOXB8, HOXC10,
HOXC11, HOXC4, HOXD11, HOXD3, HPGD, HS6ST3, HSD17B4, HSD3B7, HSPA12A, HSPA13, HSPA9, HSPB6, HSPB7, HYCC2, HYOU1, IARS1, IBA57, ID4, IDI1, IDS, IER5, IFFO2, IFIT2, IFNLR1, IFT54,
IGDCC4, IGF1R, IGF2BP1, IGF2R, IGFBP2, IGFBP4, IGFBP5, IGSF3, IGSF8, IKBKB, IKZF1, IL11, IL1R1, IL6, IMPACT, INCENP, INO80, INO80D, INSR, INTS14, INTS15, IP6K1, IQGAP1, IRF2, IRF2BP2,
IRGQ, ISCA1, ISCU, IST1, ITCH, ITGA6, ITGAV, ITM2C, ITPKB, ITPRID2, ITPRIP, ITPRIPL2, ITSN1, IVNS1ABP, JADE1, JADE2, JAK1, JCAD, JMY, JRK, JUN, JUNB, JUP, KAT14, KATNAL1,
KATNBL1, KBTBD11-OT1, KCNC4, KCNJ8, KCNK5, KCTD12, KCTD2, KDELR2, KDM5A, KDM5B, KDM6B, KHSRP, KIAA0232, KIAA1549, KIAA1671, KIF2A, KIF3A, KIF3B, KIF5A, KIFBP, KIRREL1, KIT, KLC2, KLHDC10, KLHDC3,
KLHL13, KLHL17, KLHL18, KLHL21, KLHL26, KLHL29, KLHL3, KMT2A, KMT2C, KMT2D, KPNA6, KRI1, KRT80, KSR2, KXD1, LAGE3, LAMA4, LAMC1, LARP1, LARP4, LARP4B, LASP1, LCLAT1, LDB1, LDHA,
LETM1, LGALS3BP, LIFR, LIN28B, LIN7C, LINGO1, LIPH, LIX1L, LMAN2L, LMBR1, LMBRD2, LMNB2, LNPEP, LPCAT3, LPGAT1, LPIN1, LPL, LPP, LRATD2, LRIG1, LRP11, LRRC41, LRRC58, LRRK2, LSM11,
LTBR, LURAP1L, LUZP1, LYPLA1, MACC1, MAF, MAFG, MAFK, MAGED1, MAGI3, MAN1A2, MAN2A1, MANBAL, MANEAL, MANF, MAP1B, MAP2, MAP2K1, MAP2K4, MAP4, MAP4K4, MAP4K5, MAPK1, MAPKAP1, MARCKS,
MARCKSL1, MARK2, MARS2, MASP1, MAT2A, MATCAP1, MAX, MAZ, MBD6, MBNL1, MBP, MCL1, MCRIP1, MDM2, MDM4, MDN1, MEAF6, MECOM, MECP2, MED1, MED13, MED13L, MED14, MED19, MED28,
MED29, MEF2D, MEST, METAP1, METTL16, MEX3A, MFAP5, MFSD1, MGA, MGAT1, MGAT4A, MGLL, MIB1, MIDEAS, MIDN, MIEF1, MIER2, MINDY2, MIOS, MIS12, MKLN1, MLEC, MLF2, MLLT1, MLLT11,
MME, MMGT1, MMP14, MMP24, MMRN2, MMS22L, MN1, MOB3A, MORF4L1, MOXD1, MPZL1, MPZL2, MROH7-TTC4, MRPL19, MRPS16, MRPS6, MRPS7, MS4A1, MSANTD4, MSC, MSL2, MSMO1, MSN, MTA2, MTCL2,
MTMR1, MTMR12, MTMR2, MTMR4, MTMR9, MTRR, MTURN, MTX3, MXD4, MYADM, MYC, MYCBP, MYCN, MYDGF, MYH10, MYH9, MYL6, MYO10, MYO1C, MYO1D, MYO1E, MYO5A, MYSM1, MZT2B, N4BP1,
N4BP2L2, N4BP3, NAA50, NAAA, NACC1, NACC2, NADK, NAV1, NAV2, NBL1, NBPF10, NCAPD3, NCBP2, NCEH1, NCLN, NCOA3, NCS1, NCSTN, NDC1, NDRG3, NDST1, NDUFA10, NEBL, NECAP1, NECTIN3,
NEDD4, NF1, NF2, NFAT5, NFIB, NFKB1, NGRN, NHEJ1, NHERF1, NHLRC2, NIBAN2, NIN, NIPA1, NIPSNAP1, NKIRAS2, NME1, NME1-NME2, NME2, NOL12, NOL6, NOLC1, NONO, NOTCH2, NOTCH3, NOVA2,
NPAS2, NPTX1, NQO1, NR4A1, NR4A3, NR6A1, NRBP2, NREP, NRGN, NRIP3, NRP1, NRSN2, NRXN2, NSD2, NSDHL, NSMF, NTRK2, NUDT16, NUDT16L1, NUDT21, NUFIP2, NUP188, NUP210, NUS1, NUSAP1,
NXPH4, OAZ2, OCRL, OGDH, ONECUT2, OPA3, ORMDL1, OSBP, OSBPL11, OSBPL8, OTUD4, OTUD5, OTUD7B, OXSR1, P2RX5-TAX1BP3, P2RY1, P4HA2, P4HTM, PAAF1, PACS1, PAFAH1B2, PAG1, PAK2, PAPOLA, PAQR4,
PAQR9, PARD6B, PATL1, PAXX, PBRM1, PBX1, PCDH1, PCDHAC1, PCF11, PCGF3, PCGF5, PCLAF, PCMTD1, PCMTD2, PCNX1, PCNX4, PDCD7, PDE1C, PDE4B, PDGFB, PDGFRB, PDK1, PDLIM5, PDP2, PDPN,
PDPR, PDSS2, PDXK, PEA15, PEAK1, PEDS1, PEG10, PER3, PEX11B, PEX19, PFDN4, PFKFB3, PFN2, PGAP4, PGD, PGM2L1, PGRMC2, PHB1, PHC2, PHC3, PHF12, PHF19, PHF2, PHF21A, PHF23,
PHF8, PHLDB1, PHLPP1, PHLPP2, PHYHIP, PI15, PI4K2A, PIAS3, PICALM, PIK3R1, PIKFYVE, PIM1, PINX1, PIP4K2B, PIP5K1A, PIP5K1C, PJA2, PKP2, PLAG1, PLAT, PLBD2, PLD1, PLEKHB2, PLLP, PLP2,
PLPP5, PLPPR4, PLSCR3, PLXNA2, PLXNA3, PML, PNMA2, PNP, PNPO, PODXL, POFUT1, POGK, POGZ, POLG, POLR1D, POLR1F, POM121, POM121C, POMT2, POU2AF1, POU2F1, POU2F2, PPFIA3, PPIA, PPIL2,
PPIL3, PPM1A, PPM1F, PPP1CC, PPP1R12A, PPP1R12B, PPP1R13B, PPP1R8, PPP2R5A, PPP2R5E, PPP3CA, PPP3R1, PPP4C, PPT1, PRDM1, PRDM2, PREX1, PRKAB1, PRKACA, PRKACB, PRKAR1A, PRKAR2A, PRKD3, PRKDC, PRLR,
PRNP, PROSER1, PROX1, PRP4K, PRRC2C, PRRX1, PRXL2B, PSD3, PSKH1, PSME3, PSME4, PSMF1, PTAR1, PTBP1, PTCD3, PTCH1, PTDSS1, PTGES, PTGES3, PTGR3, PTP4A1, PTP4A2, PTPN9, PTPRB, PTPRE,
PTPRJ, PTPRU, PTTG1IP, PUM2, PURB, PWWP2A, PXDN, QKI, QTRT2, R3HDM2, RAB12, RAB1B, RAB2B, RAB36, RAB3D, RAB3IL1, RAB4B-EGLN2, RAB5C, RAB6B, RAB7A, RAB8A, RABGAP1L, RAD21, RAI14, RALBP1,
RALGAPB, RALY, RANBP2, RANGAP1, RAP2A, RAP2B, RAPGEF1, RAPGEF2, RAPGEF6, RAPGEFL1, RASGRP1, RAVER1, RBAK, RBBP7, RBM14, RBM14-RBM4, RBM15B, RBM26, RBM3, RBM4, RBM5, RBMS2, RBP3, RC3H2, RCC2,
RDH11, REEP4, REPIN1, RERE, RETREG3, RFX3, RGMB, RGS10, RGS16, RHOF, RIC8B, RIMKLB, RIMOC1, RIN2, RMI2, RNASE1, RNF111, RNF121, RNF122, RNF139, RNF141, RNF144A, RNF213, RNF216, RNF217,
RNF220, RNF24, RNF4, RNF40, RNF43, RNF7, RNMT, RO60, RORA, RPL32, RPL7A, RPS6KA1, RPS6KC1, RPUSD2, RRP15, RRP1B, RRP7A, RSF1, RSU1, RTL10, RTL6, RTL8A, RTL8C, RTN3, RUFY2,
RUNX1, RUSC1, RYR2, S100A11, S100A4, S1PR1, SAE1, SALL1, SAMD4B, SAMD8, SCAF11, SCARA3, SCARB2, SCCPDH, SCD, SCN8A, SCOC, SCRN1, SDC4, SDCBP, SDF4, SDHAF2, SEC11A, SEC14L1, SEC16A,
SEC23A, SEC61A1, SEH1L, SEL1L, SELENOI, SELENON, SEMA6A, SEMA7A, SEPTIN11, SEPTIN9, SERF2, SERINC3, SERPINB8, SERPINB9, SERTAD3, SETD2, SETD5, SF1, SFRP1, SFXN1, SGK1, SGPL1, SGTA, SH2B3, SH3BGRL2,
SH3D19, SH3PXD2A, SH3PXD2B, SHANK3, SHE, SHMT2, SIN3B, SIPA1L1, SKA2, SLC11A2, SLC16A1, SLC18B1, SLC23A2, SLC25A23, SLC25A28, SLC25A30, SLC25A36, SLC25A46, SLC26A2, SLC29A1, SLC29A2, SLC2A3, SLC31A2, SLC35B4, SLC38A1,
SLC39A14, SLC39A9, SLC3A2, SLC46A1, SLC46A3, SLC5A3, SLC6A6, SLC75A1, SLC7A1, SLC7A5, SLC8A1, SLC9A1, SLITRK5, SMAD1, SMAD5, SMARCA2, SMARCAD1, SMARCC1, SMARCC2, SMARCD1, SMARCD2, SMC1A, SMO, SMU1, SMURF1,
SNAI1, SNAP23, SNAP29, SNAPC1, SNCB, SNIP1, SNRK, SNRPB2, SNTB2, SNU13, SNX1, SNX10, SNX11, SNX13, SNX14, SNX17, SNX27, SNX4, SNX6, SOD2, SOD3, SON, SORT1, SOWAHC, SOX4,
SOX5, SOX7, SP1, SP2, SPARC, SPOCK2, SPON2, SPOP, SPOPL, SPPL3, SPRY4, SPRYD3, SPRYD4, SPTLC2, SPTSSB, SRC, SRF, SRI, SRP14, SRP54, SRP72, SRPK1, SRPRA, SRRM4, SRSF10,
SRSF6, SS18, SSH2, SSNA1, SSR4, STAG2, STARD4, STARD7, STAT1, STAT3, STING1, STK10, STK24, STK25, STK35, STK4, STRN3, STX16, STX4, STX6, STXBP5, SUGT1, SUMO3, SUN1, SUN2,
SUPT16H, SUSD6, SUV39H1, SV2A, SWAP70, SWSAP1, SYN2, SYNGAP1, SYNJ1, SYNJ2BP, SYS1, SYT11, SYT7, SZT2, TAB3, TACC1, TACO1, TADA3, TAF12, TAF4B, TAF6, TAGLN2, TAL1, TAOK1, TASOR,
TATDN2, TAX1BP3, TBC1D13, TBC1D16, TBC1D20, TBC1D22B, TBC1D2B, TBC1D5, TBC1D8, TBL1X, TBL1XR1, TBX1, TBX15, TBX3, TCF4, TCOF1, TCP11L1, TCTA, TCTN1, TCTN3, TEAD1, TEAD2, TENT4A, TENT5C, TET3,
TEX261, TFAP2C, TFCP2, TFRC, TGFB1I1, TGM2, TGOLN2, TGS1, THAP11, THAP2, THBS1, THOC5, THUMPD1, TIA1, TIAM1, TIE1, TIGAR, TIMP2, TLCD3A, TMBIM1, TMBIM6, TMED10, TMED2, TMED4, TMEM106B,
TMEM109, TMEM121B, TMEM123, TMEM127, TMEM138, TMEM158, TMEM165, TMEM18, TMEM181, TMEM184B, TMEM214, TMEM237, TMEM245, TMEM256-PLSCR3, TMEM259, TMEM263, TMEM33, TMEM37, TMEM43, TMEM59, TMEM59L, TMPPE, TMUB2, TNFAIP1, TNFRSF12A,
TNFRSF21, TNFSF9, TNIP1, TNKS, TNPO1, TNPO2, TNR, TNRC6A, TNRC6B, TNRC6C, TNS1, TNS3, TOB2, TOLLIP, TOMM20, TOP2B, TOP3A, TOR1A, TOR1AIP1, TOR1AIP2, TOR1B, TOX4, TP53, TP53I11, TP53INP1,
TP53INP2, TPD52L2, TPI1, TPM3, TPM4, TPP1, TRAF1, TRAM2, TRAPPC14, TRAPPC4, TRAPPC6B, TRIM22, TRIM4, TRIM41, TRIM44, TRIM47, TRIM55, TRIM71, TRIM8, TRIQK, TSPAN9, TSPYL1, TSPYL4, TSR2, TTC3,
TTC33, TTC4, TTC5, TTL, TTLL12, TTPAL, TTYH3, TUB, TUBA1B, TUBA1C, TUBB6, TUBG2, TXLNA, TXN2, TXNDC5, U2AF2, UACA, UBA6, UBALD2, UBAP2, UBAP2L, UBE2A, UBE2B, UBE2G1, UBE2G2,
UBE2R2, UBE2Z, UBE3B, UBE3C, UBFD1, UBN1, UBN2, UBQLN2, UBQLN4, UBR7, UBXN7, UCP2, UGCG, UHRF1, UMPS, UNC5B, UPF1, UQCC1, UQCR11, USF1, USP14, USP25, USP6NL, USP9X, UTRN,
VAMP2, VAPA, VASH1, VASP, VAT1, VAT1L, VAV2, VCL, VDAC1, VEGFA, VEZF1, VGF, VGLL3, VHL, VMA21, VMP1, VOPP1, VPS13B, VPS25, VPS26C, VPS37B, VPS39, VPS4B, VPS51, VPS53,
VTA1, VXN, WAC, WASF2, WASHC4, WBP1L, WBP2, WDR26, WDR7, WDR89, WDTC1, WEE1, WIPF2, WNT10B, WNT5A, WSB2, WWC2, XPNPEP1, XPO1, XPR1, YAP1, YOD1, YPEL5, YTHDF1, YTHDF3,
YWHAE, YWHAG, YWHAH, YWHAQ, YWHAZ, Z83844.1, ZBED3, ZBTB39, ZBTB4, ZBTB40, ZBTB7A, ZC3H12C, ZC3H7B, ZC3HAV1, ZDHHC18, ZDHHC8, ZEB1, ZER1, ZFHX3, ZFP91, ZFYVE16, ZFYVE26, ZIC2, ZKSCAN1, ZKSCAN8,
ZMIZ1, ZMIZ2, ZMPSTE24, ZMYM2, ZMYM3, ZNF180, ZNF202, ZNF260, ZNF264, ZNF346, ZNF395, ZNF398, ZNF436, ZNF444, ZNF460, ZNF483, ZNF512, ZNF512B, ZNF516, ZNF532, ZNF592, ZNF664, ZNF687, ZNF704, ZNF714,
ZNF740, ZNF770, ZNF783, ZNF8, ZNFX1, ZRANB1, ZSWIM1, ZSWIM4

microRNA: hsa-miR-1252-5p
